Organism: Homo sapiens
Source: Harmonizome dataset GO Biological Process Annotations 2023
Set type: biological process
Association: gene-biological process associations from curated gene annotations
Measurement: association by literature curation

Genes (13):
ZFP36L2, N4BP2L2, HES5, ESRRB, HNRNPU, NOTCH1, HES1, NELFB, REST, JAG1, TCF15, GSK3B, YTHDF2

Gene set: negative regulation of stem cell differentiation
Any process that stops, prevents or reduces the frequency, rate or extent of stem cell differentiation. (Gene Ontology, GO_2000737)
Link: http://amigo.geneontology.org/amigo/term/GO_2000737
